GO term: amino acid transport
Species: Aspergillus nidulans FGSC A4
Database: Gene Ontology annotations
Description: The directed movement of amino acids, organic acids containing one or more amino substituents, into, out of or within a cell, or between cells, by means of some agent such as a transporter or pore.
Identifier: GO:0006865
Parent terms: is a transport
Child terms with annotated genes: amino acid transmembrane transport (72); acidic amino acid transport (6); basic amino acid transport (15); neutral amino acid transport (7); L-amino acid transport (35); gamma-aminobutyric acid transport (1); ornithine transport (3)
Aspect: biological process
Evidence codes: IBA biological aspect of ancestor; IDA direct assay; IEA electronic annotation

Genes annotated directly (2):
- ANIA_10804 (battenin family protein): involved in, IBA
- ANIA_01845 (protein shrA): acts upstream of or within, IDA PMID:16531082

Genes annotated directly: involved in, IEA (18):
ANIA_00856, ANIA_01702, ANIA_02074, ANIA_02468, ANIA_02781, ANIA_02962, ANIA_03081, ANIA_04649, ANIA_05678, ANIA_06118, ANIA_06770, ANIA_08279, ANIA_08726, ANIA_08990, ANIA_09174, ANIA_10972, B2M1L6, prnB

Further genes annotated to more specific terms (62):
amcA AN3663 ANIA_00201 ANIA_00275 ANIA_01101 ANIA_01199 ANIA_01505 ANIA_01581 ANIA_01631 ANIA_01659 ANIA_01766 ANIA_02201 ANIA_02531 ANIA_02560 ANIA_02821 ANIA_02875 ANIA_02876 ANIA_03195 ANIA_03207 ANIA_03287 ANIA_03359 ANIA_03665 ANIA_03876 ANIA_03888 ANIA_04250
ANIA_04328 ANIA_04428 ANIA_04477 ANIA_04604 ANIA_04941 ANIA_05198 ANIA_05656 ANIA_05720 ANIA_05876 ANIA_05890 ANIA_06442 ANIA_06782 ANIA_07242 ANIA_07243 ANIA_07671 ANIA_07766 ANIA_07777 ANIA_07916 ANIA_08026 ANIA_08340 ANIA_08538 ANIA_08556 ANIA_08785 ANIA_08816 ANIA_09033
ANIA_09165 ANIA_09280 ANIA_09300 ANIA_09490 ANIA_10166 ANIA_10172 ANIA_10319 ANIA_10338 ANIA_10445 ANIA_10825 atg22-1 atg22-2
